Set: GPI-anchor transamidase complex
Species: Homo sapiens
Database: Enrichr library Jensen COMPARTMENTS
Set type: proteins located in a subcellular compartment
Resource: http://compartments.jensenlab.org/

Genes (11):
- C5 (complement C5)
- CD48 (CD48 molecule)
- CD59 (CD59 molecule (CD59 blood group))
- GPAA1 (glycosylphosphatidylinositol anchor attachment 1)
- GPI (glucose-6-phosphate isomerase)
- H2BC21 (H2B clustered histone 21)
- LYZ (lysozyme)
- OSBP2 (oxysterol binding protein 2)
- PIGK (phosphatidylinositol glycan anchor biosynthesis class K)
- PIGT (phosphatidylinositol glycan anchor biosynthesis class T)
- PIGU (phosphatidylinositol glycan anchor biosynthesis class U)
